Organism: Homo sapiens
Source: DSigDB
Evidence: PubChem bioassay activity

Targets (1):
- PLCB3 (phospholipase C beta 3)

Compound: Bilobalide
